SDF2 (Homo sapiens): relations recorded in MSigDB transcription factor motif sets

SDF2 has its expression controlled by ELK1; FOXM1; KAT2B; LHX3; POU3F1; SP1; SREBF1; TCF3.